Organism: Candida albicans SC5314
Source: Gene Ontology annotations
Aspect: biological process
Evidence codes: IDA direct assay; IMP mutant phenotype

Genes annotated directly (3):
- CAG1 (guanine nucleotide-binding protein subunit alpha): acts upstream of or within, IMP PMID:18658257
- MFALPHA (mating pheromone alpha): acts upstream of or within, IDA PMID:14665468; IDA PMID:14555467
- STE4 (G protein subunit beta): acts upstream of or within, IMP PMID:18658257

GO term: cell morphogenesis involved in conjugation with cellular fusion
The change in form (cell shape and size) that occurs during sexual reproduction in order to facilitate direct contact between the compatible mating types in organisms that undergo conjugation cellular fusion.
Identifier: GO:0000753
Parent terms: is a cell morphogenesis; part of conjugation with cellular fusion
